# inactivation of X chromosome by heterochromatin formation (GO:0060820)

Organism: Homo sapiens
Source: miEAA, GO Annotations indirect mature

microRNAs (30):
hsa-miR-100-5p, hsa-miR-10a-5p, hsa-miR-10b-5p, hsa-miR-1264, hsa-miR-1277-5p, hsa-miR-128-3p, hsa-miR-132-3p, hsa-miR-144-3p, hsa-miR-149-5p, hsa-miR-152-3p, hsa-miR-181a-5p, hsa-miR-18a-5p, hsa-miR-190a-3p, hsa-miR-203a-3p, hsa-miR-210-3p, hsa-miR-221-3p, hsa-miR-30a-5p, hsa-miR-3184-3p, hsa-miR-329-3p, hsa-miR-362-3p, hsa-miR-3941, hsa-miR-421, hsa-miR-449a, hsa-miR-4789-5p, hsa-miR-5011-5p,
hsa-miR-510-3p, hsa-miR-603, hsa-miR-6768-5p, hsa-miR-8485, hsa-miR-877-5p
